multiseptate vegetative cell with normal cell length
Schizosaccharomyces pombe, PomBase single-locus phenotype annotations

A cell morphology phenotype observed in the vegetative growth phase of the life cycle in which cell length is normal, and the cell contains more than one septum.

Identifier: FYPO:0007584
Synonyms: multiseptate cell with normal cell length during vegetative growth; multiseptate vegetative cell with normal length; normal length multiseptate vegetative cell
Parent terms: is a multiseptate vegetative cell; is a normal vegetative cell length

Genes whose perturbation gives this phenotype (2):
- fkh2 (DNA-binding forkhead transcription factor Fkh2): fkh2delta (deletion, microscopy) PMID:18057023
- sep1 (DNA-binding forkhead transcription factor Sep1): sep1delta (deletion, microscopy) PMID:18057023
